GO term: polarized epithelial cell differentiation
Species: Danio rerio
Database: Gene Ontology annotations
Description: The process in which a relatively unspecialized cell acquires specialized features of a polarized epithelial cell. The polarized epithelial cell can be any of the cells within an epithelium where the epithelial sheet is oriented with respect to the planar axis.
Identifier: GO:0030859
Parent terms: is a epithelial cell differentiation; part of morphogenesis of a polarized epithelium
Child terms with annotated genes: establishment of epithelial cell apical/basal polarity (4)
Aspect: biological process
Evidence codes: IMP mutant phenotype

Genes annotated directly (1):
- hand2 (heart and neural crest derivatives expressed 2): acts upstream of or within, IMP PMID:15786591

Further genes annotated to more specific terms (4):
cdh2 cldn7b fn1a myo9aa
